# calcium-dependent protein binding

Organism: Macaca mulatta
Source: Gene Ontology annotations
Aspect: molecular function
Evidence codes: IBA biological aspect of ancestor; IEA electronic annotation

Binding to a protein or protein complex in the presence of calcium.

Genes annotated directly (1):
- S100PBP (S100P binding protein): enables, IEA; IBA

Genes annotated directly: enables, IEA (32):
- SYT1 (synaptotagmin 1)
- RBM22 (RNA binding motif protein 22)
- VPS37C (VPS37C subunit of ESCRT-I)
- TNNT3 (troponin T3, fast skeletal type)
- SELP (selectin P)
- TSG101 (tumor susceptibility 101)
- VLDLR (very low density lipoprotein receptor)
- MASP1 (MBL associated serine protease 1)
- ANXA6 (annexin A6)
- MBL2 (mannose binding lectin 2)
- SEC31A (SEC31 homolog A, COPII coat complex component)
- ANXA3 (annexin A3)
- SLC9A1 (solute carrier family 9 member A1)
- ANXA1 (annexin A1)
- CPNE3 (copine 3)
- RAC3 (Rac family small GTPase 3)
- TNNC1 (troponin C1, slow skeletal and cardiac type)
- SLC24A4 (solute carrier family 24 member 4)
- PLSCR3 (phospholipid scramblase 3)
- CLN3 (CLN3 lysosomal/endosomal transmembrane protein, battenin)
- PDCD6IP (programmed cell death 6 interacting protein)
- SPACA9 (sperm acrosome associated 9)
- CASQ2 (calsequestrin 2)
- CALM3 (calmodulin 3)
- VPS37B (VPS37B subunit of ESCRT-I)
- ANXA11 (annexin A11)
- ANXA2 (annexin A2)
- MASP2 (MBL associated serine protease 2)
- ANXA7 (annexin A7)
- CHP1 (calcineurin like EF-hand protein 1)
- STMN2 (stathmin 2)
- ANXA4 (annexin A4)

Genes annotated directly: enables, IBA (19):
- A0A5F8ABP8
- S100A12 (S100 calcium binding protein A12)
- A0A5F7ZKB9
- A0A5F7ZRN1
- A0A1D5R8D2
- S100A16 (S100 calcium binding protein A16)
- LOC714943 (protein S100-A7)
- A0A5F7ZLK6
- LOC713189
- S100A5 (S100 calcium binding protein A5)
- S100A3 (S100 calcium binding protein A3)
- S100A4 (S100 calcium binding protein A4)
- S100G (S100 calcium binding protein G)
- S100A8 (S100 calcium binding protein A8)
- S100A9 (S100 calcium binding protein A9)
- F6QJ34
- CRNN (cornulin)
- S100A10 (S100 calcium binding protein A10)
- S100A2 (S100 calcium binding protein A2)

Genes annotated directly: enables, IBA; IEA (4):
S100B S100A11 S100P S100A6

Identifier: GO:0048306
Parent terms: is a protein binding
